# Toll signaling pathway

Organism: Bos taurus
Source: Gene Ontology annotations
Aspect: biological process
Evidence codes: IBA biological aspect of ancestor; IEA electronic annotation

The series of molecular signals initiated by an extracellular ligand binding to the receptor Toll on the surface of a target cell, and ending with the regulation of a downstream cellular process, e.g. transcription.

Genes annotated directly (1):
- TRAF3 (TNF receptor associated factor 3): involved in, IEA

Genes annotated directly: involved in, IBA (5):
IRAK1, IRAK2, IRAK4, MYD88, PALM3

Identifier: GO:0008063
Synonyms: Tl signaling pathway; Tl signalling pathway; Toll signalling pathway
Parent terms: is a cell surface receptor signaling pathway
